Gene list: response to UV (GO:0009411)
Species: Drosophila melanogaster
Database: FlyEnrichr library GO Biological Process 2018
Set type: genes annotated to a Gene Ontology biological process

Genes (27):
spel1 CG17059 TotF Tfb1 Rh4 TotE mh alph Tfb5 TotZ TotC 14-3-3epsilon TotB Sod3 TotA babo mrn PolH Brca2 ninaE p53 Rh3 Tfb4 Kap-alpha3 hay
Xpd Msh6
